oocyte maturation (GO:0001556)
Rattus norvegicus, miEAA, GO Annotations indirect mature

microRNAs (2):
rno-miR-132-3p rno-miR-212-3p
